# behavioral fear response

Organism: Mus musculus
Source: Gene Ontology annotations
Aspect: biological process
Evidence codes: IBA biological aspect of ancestor; IDA direct assay; IEA electronic annotation; IGI genetic interaction; IMP mutant phenotype; ISO sequence orthology

An acute behavioral change resulting from a perceived external threat.

Genes annotated directly (43):
- Als2 (alsin Rho guanine nucleotide exchange factor): acts upstream of or within, IMP PMID:16107644
- Ankfn1 (ankyrin-repeat and fibronectin type III domain containing 1): acts upstream of or within, IMP PMID:26131556
- Asic1 (acid-sensing ion channel 1): acts upstream of or within, IMP PMID:25828470
- Asic4 (acid-sensing ion channel family member 4): acts upstream of or within, IMP PMID:25828470
- Atp1a2 (ATPase, Na+/K+ transporting, alpha 2 polypeptide): acts upstream of or within, IMP (occurs in adult organism) PMID:12805306
- Bcl2 (B cell leukemia/lymphoma 2): acts upstream of or within, IMP PMID:16095731
- Bdnf (brain derived neurotrophic factor): acts upstream of or within, IMP PMID:15249684
- Brinp1 (bone morphogenic protein/retinoic acid inducible neural specific 1): acts upstream of or within, IMP PMID:24528488
- Cacna1e (calcium channel, voltage-dependent, R type, alpha 1E subunit): acts upstream of or within, IMP PMID:11854466
- Comt (catechol-O-methyltransferase): acts upstream of or within, IMP PMID:31164811
- Dbi (diazepam binding inhibitor): acts upstream of or within, IDA PMID:17150371
- Deaf1 (DEAF1, transcription factor): involved in, IMP PMID:24726472
- Dpp4 (dipeptidylpeptidase 4): acts upstream of or within, IMP PMID:16712972
- Drd1 (dopamine receptor D1): acts upstream of or within, IMP PMID:11172752
- Eif4e (eukaryotic translation initiation factor 4E): acts upstream of or within, IGI with Rps6kb1 PMID:24990923; IGI with Eif4g1 PMID:24990923
- Eif4g1 (eukaryotic translation initiation factor 4, gamma 1): acts upstream of or within, IGI with Rps6kb1 PMID:24990923; IGI with Eif4e PMID:24990923
- Fbxl20 (F-box and leucine-rich repeat protein 20): acts upstream of or within, IMP PMID:21390313
- Gabra5 (gamma-aminobutyric acid type A receptor subunit alpha 5): acts upstream of or within, IMP PMID:12084936
- Gng7 (guanine nucleotide binding protein (G protein), gamma 7): acts upstream of or within, IMP PMID:12488442
- Grik2 (glutamate receptor, ionotropic, kainate 2 (beta 2)): acts upstream of or within, IMP PMID:15673679
- Grin2b (glutamate receptor, ionotropic, NMDA2B (epsilon 2)): acts upstream of or within, IMP PMID:16710293 | involved in, ISO; IEA
- Grm7 (glutamate receptor, metabotropic 7): acts upstream of or within, IMP PMID:9920659
- Htr1a (5-hydroxytryptamine (serotonin) receptor 1A): involved in, IMP PMID:9826725
- Htr2c (5-hydroxytryptamine (serotonin) receptor 2C): involved in, IMP PMID:17451451
- Kctd16 (potassium channel tetramerisation domain containing 16): acts upstream of or within, IMP PMID:27717812
- Large1 (LARGE xylosyl- and glucuronyltransferase 1): acts upstream of or within, IMP PMID:29915039
- Lypd1 (Ly6/Plaur domain containing 1): acts upstream of or within, IMP PMID:19246390
- Mapk8ip2 (mitogen-activated protein kinase 8 interacting protein 2): involved in, IMP PMID:21048139
- Mdk (midkine): involved in, IMP PMID:10096022
- Mecp2 (methyl CpG binding protein 2): acts upstream of or within, IMP PMID:16199017; IMP PMID:16467389
- Morc1 (microrchidia 1): acts upstream of or within, IMP PMID:26275923
- Neurod2 (neurogenic differentiation 2): acts upstream of or within, IMP PMID:16203979
- Nr2e1 (nuclear receptor subfamily 2, group E, member 1): acts upstream of or within, IMP PMID:12527005
- Pde8b (phosphodiesterase 8B): acts upstream of or within, IMP PMID:22925203
- Penk (preproenkephalin): acts upstream of or within, IMP PMID:11172058
- Rps6kb1 (ribosomal protein S6 kinase B1): acts upstream of or within, IGI with Eif4g1 PMID:24990923; IGI with Eif4e PMID:24990923
- Slc1a1 (solute carrier family 1 (neuronal/epithelial high affinity glutamate transporter, system Xag), member 1): acts upstream of or within, IMP PMID:22221107; IMP PMID:22732503
- Slitrk4 (SLIT and NTRK-like family, member 4): acts upstream of or within, IMP PMID:38736483
- Spire1 (spire type actin nucleation factor 1): acts upstream of or within, IMP PMID:24345451
- Taar4 (trace amine-associated receptor 4): involved in, IMP PMID:23624375; IBA
- Usp46 (ubiquitin specific peptidase 46): acts upstream of or within, IMP PMID:22720038
- Vdac1 (voltage-dependent anion channel 1): acts upstream of or within, IMP PMID:11907043
- Vdac3 (voltage-dependent anion channel 3): acts upstream of or within, IMP PMID:11907043

Genes annotated directly: involved in, ISO (4):
Adcyap1, Drd4, Esr2, Oxt

Identifier: GO:0001662
Synonyms: behavioural fear response
Parent terms: is a behavioral defense response; is a fear response
